microRNA set: RPTOR
Species: Homo sapiens
Database: miEAA, NPInter mature

microRNAs (1):
- hsa-miR-27b-3p
